GO term: positive regulation of ceramide biosynthetic process
Species: Gallus gallus
Database: Gene Ontology annotations
Description: Any process that activates or increases the frequency, rate or extent of ceramide biosynthetic process.
Identifier: GO:2000304
Synonyms: positive regulation of ceramide anabolism; positive regulation of ceramide biosynthesis; positive regulation of ceramide formation; positive regulation of ceramide synthesis
Parent terms: is a positive regulation of sphingolipid biosynthetic process; is a regulation of ceramide biosynthetic process
Regulates: positively regulates ceramide biosynthetic process
Aspect: biological process
Evidence codes: IEA electronic annotation

Genes annotated directly (1):
- ENPP7 (ectonucleotide pyrophosphatase/phosphodiesterase 7): involved in, IEA
